# GGAGGGA

Organism: Homo sapiens
Source: miEAA, miRBase Seed family mature

microRNAs (2):
hsa-miR-1249-5p, hsa-miR-6797-5p
